Transcription factor: ZNF792 (zinc finger protein 792)
Species: Homo sapiens
Database: ChEA3 tissue library, muscle
Content: genes co-expressed with the factor in samples of this tissue

Co-expressed genes (300):
TET1, NBAS, FOCAD, ZNF518B, CDYL, ACVR2B, ZDBF2, TRIM71, FBXO21, DENND4C, SNAPC3, TNKS, ZNF516, CEP192, ZNF805, POMK, SALL4, ZBTB34, TCF20, EIF4B, MAML3, MAP3K1, NCOA4, PIK3R4, LRP6,
ZNF772, ZNF134, DMXL1, CRKL, CHP1, PRTG, KDM2B, SMAD4, ARHGAP5, TRAPPC11, CNOT1, H2AC20, ZNF606, H1-4, ZNF543, FBXO38, TLK2, INTS2, PTK2, ARRDC3, ZNF607, USP9X, FANCM, ARFGEF2, ERMP1,
RLF, AGTPBP1, NEK4, KLHL11, RBM15, SPG11, PHF3, ZNF148, ZNF644, PIKFYVE, RHOT1, CCNG1, EPB41L5, RP11-293A21.2, FAM117B, NR6A1, ZNF451, PPP6R3, DCP2, CHD8, BRAP, PARD3, MAP3K4, ZMYM4, C19orf67,
ARID3B, LNPK, CCNT1, BIRC6, MRPS30, WAPL, ACSS3, ANAPC1, RP11-506H20.2, PWWP2A, CLCN3, ZSCAN20, ATF7IP, KDM1A, ZNF614, AL109923.1, RBM27, CDKAL1, SNX27, ARID2, AMBRA1, SMAD9, MTR, BLTP1, KDM5A,
HEATR5B, NCOA2, TRAPPC8, DDX6, PRKCH, ZBTB10, MTRNR2L8, RP11-176H8.1, NSD1, RP11-486G15.1, RETREG3, MLH3, REST, TCP11L2, BRWD1, LRBA, SLC25A39P1, ZNF398, PCCA, CRHBP, PEX13, PLEKHA8, ZNF627, ZKSCAN2, MGA,
ZNF160, INVS, LEMD3, ZNF417, VPS54, MAP2K4, LCORL, ALMS1, MED13, ZNF292, BRWD3, TNKS2, POU2F1, VCPIP1, TOGARAM1, IKZF2, UBR5, BPNT2, LIN28A, KDR, APLF, RBM12B, MSH3, MYO9A, FNIP1,
WDR86, WDR7, ZNF776, ERCC6L2, YEATS2, CDK8, MTRNR2L11, H1-2, HIC2, LTN1, RAB37, ZNF808, ZFX, FSBP, MPHOSPH9, CLDN12, CACUL1, ZNF124, CKAP5, RP11-809N8.6, ZNF460, PTPN4, MTRNR2L1, ARFGEF1, RGS9,
RP11-5N19.3, RP11-445J14.1, LIFR, ASAH2B, MCC, RP11-296O14.2, RP11-208G20.3, UBR2, ZNF770, AGO1, MLLT10, RSBN1, ZFP62, ZZZ3, RELL1, ZNF484, SOCS6, GAPVD1, KDM3B, ACOX1, ZNF510, CTD-2339M3.1, ZNF236, ZSWIM5, CDK13,
ZNF418, RTTN, LRRC37A15P, COG3, ANO6, OXNAD1, SPATA7, AL513412.1, LIN28B, ZBED6, HECTD1, LIG3, KDM5B, ZBTB39, LNX2, H2AC21, PTAR1, RNF169, MIB1, CARNMT1, RP11-491H9.3, HACE1, OPA1, DICER1, RP11-337A23.5,
CHD7, ZBTB37, NIP7P3, PDK3, ATF2, KBTBD7, AC109631.1, WDR33, RP11-598P20.3, MED13L, BARD1, NFXL1, SNX13, GARRE1, MTMR4, LAGE3P1, KLHL24, STRBP, LNPEP, RBSN, FBXL4, AMFR, LIN54, ANKRD17, RP11-767L7.2,
VIRMA, KBTBD6, UNC5C, LPGAT1, ZNF652, DSC2, AFDN, CEP350, SLC39A10, ZFYVE9, DOCK4, ANKAR, ATP7A, CEP97, UVRAG, WNK3, TNIK, ICE2, ZNF658, ZNF609, SYDE2, DIP2B, SPICE1, KRT8P46, HELZ,
RP11-177N22.2, SERPINB9, TAS2R50, CEP85L, SEC24B, OTULIN, PRMT9, GPBP1L1, USP32, CCKBR, TENM4, SALL1, RAPGEF6, MTRNR2L6, LONP2, BMPR1A, SPAST, SWT1, DNAJA2, EPB41, MTRNR2L4, SBNO1, SRMP2, DNM1P47, ZNF443
